nucleobase-containing compound transport
Mus musculus, Gene Ontology annotations

The directed movement of nucleobases, nucleosides, nucleotides and nucleic acids, into, out of or within a cell, or between cells, by means of some agent such as a transporter or pore.

Identifier: GO:0015931
Parent terms: is a nitrogen compound transport
Child terms with annotated genes: nucleotide transport (43); nucleotide-sugar transmembrane transport (14); nucleoside transport (10); coenzyme A transport (3); fatty-acyl-CoA transport (3); nucleic acid transport (108)
Aspect: biological process
Evidence codes: IEA electronic annotation

Genes annotated directly (2):
- Atp2a1 (ATPase, Ca++ transporting, cardiac muscle, fast twitch 1): involved in, IEA
- Slc35e3 (solute carrier family 35, member E3): involved in, IEA

Further genes annotated to more specific terms (177):
Nup214, Abcc1, Tgfbr2, Hnrnpa2b1, Mrpl18, Slc35g3, Zfp36, Ssb, Eif4a3l1, Ddx25, Magohb, Alyref2, Gja1, Ncbp1, Panx1, Slc35b3, Abcg2, Rbm8a, P2rx7, Nup62, Sidt2, Slc25a4, Slc35d3, Calhm3, Calhm6,
Nxt2, Mettl14, Slc35h1, Nxf2, Lrrc8e, Xpot, Eif4a3l2, Slc25a51, Nxf3, Magoh, Xpo1, Fyttd1, Thoc2l, Nup88, Slc25a33, 1700009N14Rik, Ddx39a, Slc25a26, Nup153, Slc25a25, Slc28a2b, Slc25a32, Slc29a4, Nup62cl, Pnpt1,
Alyreffm1, Lrrc8b, Ank, Nxt1, Ncbp3, Slc29a2, Lrrc8c, Abcd1, Eif4e, Slc35d2, Slc25a16, Slc25a24, Calhm2, Ckap5, Eif4a3, Nup93, Sem1, Tpr, Slc25a31, Slc35b4, Slc25a54, Srsf3, Epg5, Slc25a47, Slc25a53,
Nup160, Tst, Slc46a2, Slc35c1, Thoc1, Gjb1, Zc3h11a, Pcid2, Mettl3, Slc25a41, Ddx19a, Alyreffm10, Nup188, Slc35a3, Nup98, Sarnp, Slc33a1, Slc29a1, Slc35b1, Hnrnpa3, Rftn2, Snupn, Ddx39b, Eny2, Zc3h11d,
Thoc2, Fmr1, Gprasp3, Slc35a4, Slc25a5, Adcy10, Arc, Mapt, Slc25a42, Slc35a2, Pom121, Slc25a36, Ybx1, Abcc5, Xpo5, Alyreffm3, Iws1, Slc25a23, Mettl1, Slc19a1, Slc35a5, Nup155, Nxf7, Chtop, Pom121l2,
Cd47, Slc35d1, Rae1, Slc28a3, Zfp36l1, Slc35b2, Abcc6, Ythdc1, Rasl2-9, Phax, Gle1, Slc29a3, Cpeb1, Pabpn1, Nxf1, Mcm3ap, Rbm15b, Kpnb1, Kif5c, Sidt1, Thoc3, Qki, Ran, Thoc6, Casc3,
Lrrc8a, Ncbp2, Calhm1, Nup85, Shoc2, Peg10, Slc35a1, Rftn1, Nup107, Nup133, Abcc4, Tomm20, Slc28a2, Slc17a9, Thoc7, Slbp, Poldip3, Thoc5, Fxr2, Borcs5, Fxr1, Slc25a17, Htt, Alyref, Slc28a1,
Rbm33, Tomm20l
